BRCA1 (Homo sapiens): relations recorded in curated interaction databases (part 1 of 2)

BRCA1 interacts with AAAS (BioGRID) [PMID 26831064]; AARS1 (BioGRID) [PMID 26831064]; AATF (BioGRID) [PMID 25996291]; ABCC1 (BioGRID) [PMID 34591612]; ABCF2 (BioGRID) [PMID 25184681]; ABL1 (IntAct/BioGRID/HPRD) [PMID 12024016, 17352427]; ABLIM3 (BioGRID) [PMID 25184681, 33961781]; ABRAXAS1 (IntAct/DIP/BioGRID/HPRD) [PMID 17525340, 17643121, 17643122, 19261746, 19261748, 19261749 and 11 more]; ACACA (BIND/IntAct/BioGRID/HPRD) [PMID 12360400, 16326698, 16698035, 18452305, 19061860, 24565757 and 2 more]; ACD (IntAct/BioGRID) [PMID 29656893]; ACLY (BioGRID) [PMID 26831064]; ACO1 (BioGRID) [PMID 34591612]; ACOT7 (BioGRID) [PMID 34591612]; ACOT8 (BioGRID) [PMID 34591612]; ACSL4 (BioGRID) [PMID 34591612]; ACTG1 (BioGRID) [PMID 22990118]; ACTN3 (BioGRID) [PMID 25184681]; ADAT2 (BioGRID) [PMID 32290274]; ADRM1 (BioGRID) [PMID 26831064]; AFAP1 (BioGRID) [PMID 25184681]; AFG2A (BioGRID) [PMID 34591612]; AGL (BioGRID) [PMID 26831064]; AGO1 (IntAct) [PMID 21195000]; AGO2 (IntAct/BioGRID) [PMID 26831064, 31514456]; AGO3 (BioGRID) [PMID 26831064].
BRCA1 interacts with AHCY (BioGRID) [PMID 26831064]; AHNAK (BioGRID) [PMID 26831064]; AHR (BioGRID) [PMID 18259752, 34591612]; AIMP1 (BioGRID) [PMID 26831064, 34591612]; AIMP2 (BioGRID) [PMID 26831064]; AJUBA (BioGRID) [PMID 34591612]; AKAP12 (BioGRID) [PMID 26831064]; AKAP8 (BioGRID) [PMID 26831064]; AKT1 (IntAct/BioGRID/HPRD) [PMID 10542266, 19074868, 20085797, 21242970]; ALDH5A1 (BioGRID) [PMID 34591612]; ALDH9A1 (BioGRID) [PMID 22990118]; ALDOA (BioGRID) [PMID 26831064]; ALMS1 (BioGRID) [PMID 26831064]; ALYREF (BioGRID) [PMID 32989256]; ANAPC16 (BioGRID) [PMID 34591612]; ANAPC4 (BioGRID) [PMID 34591612]; ANKRD26 (BioGRID) [PMID 22990118]; ANKRD28 (BioGRID) [PMID 22990118, 27026398, 34591612]; ANKRD44 (BioGRID) [PMID 22990118]; ANLN (IntAct/BioGRID) [PMID 29656893]; ANTXR1 (HPRD) [PMID 20566643]; ANXA1 (BioGRID) [PMID 26831064]; ANXA5 (BioGRID) [PMID 26831064]; AP1M1 (BioGRID) [PMID 25184681]; AP2A1 (BioGRID) [PMID 21880590].
BRCA1 interacts with AP2B1 (BioGRID) [PMID 26831064]; APEH (BioGRID) [PMID 26831064]; APEX1 (BioGRID) [PMID 26831064, 34079125]; APLP2 (BioGRID) [PMID 11746496]; AR (DIP/BioGRID/HPRD) [PMID 11016951, 11085509]; ARFGEF1 (BioGRID) [PMID 26831064]; ARFGEF2 (BioGRID) [PMID 26831064]; ARHGAP21 (BioGRID) [PMID 34591612]; ARID1A (IntAct/BioGRID) [PMID 29656893]; ARIH1 (BioGRID) [PMID 26831064]; ARL16 (BioGRID) [PMID 35844135]; ARNT (BioGRID) [PMID 16567799]; ASF1A (BioGRID) [PMID 34079125]; ASH2L (BioGRID) [PMID 22990118, 26831064]; ATF1 (BIND/DIP/BioGRID) [PMID 10945975, 26831064, 29656893]; ATM (BIND/IntAct/BioGRID/HPRD) [PMID 10550055, 10608806, 10783165, 10866324, 11114888, 11877377 and 4 more]; ATP1B1 (BioGRID) [PMID 22990118]; ATP1B3 (BioGRID) [PMID 22990118]; ATP6V1H (BioGRID) [PMID 34591612]; ATR (BIND/IntAct/BioGRID/HPRD) [PMID 10608806, 11016625, 11114888, 11278964, 17376433, 17478428 and 2 more]; ATRIP (IntAct/BioGRID) [PMID 17616665, 24073851, 29656893]; ATXN2L (BioGRID) [PMID 26831064]; AURKA (IntAct/DIP/BioGRID/HPRD) [PMID 14990569, 22110403, 26831064]; AURKB (HPRD) [PMID 19176389]; AURKC (BioGRID) [PMID 22990118].
BRCA1 interacts with AVEN (BioGRID) [PMID 34591612]; BABAM1 (IntAct/BioGRID) [PMID 19261746, 19261749, 22792303, 24667604, 25184681, 29656893 and 1 more]; BABAM2 (IntAct/BioGRID) [PMID 14636569, 22990118, 25184681, 29656893, 34591612]; BACH1 (DIP) [PMID 11877378]; BAP1 (IntAct/BioGRID/HPRD) [PMID 9528852]; BARD1 (BIND/IntAct/DIP/BioGRID/HPRD) [PMID 8944023, 9342365, 9738006, 9788437, 9798686, 10026184 and 83 more]; BCL2 (IntAct/BioGRID) [PMID 21444675]; BECN1 (IntAct/BioGRID) [PMID 24378767, 32814053]; BLM (IntAct/BioGRID/HPRD) [PMID 10783165, 11877377, 25084169, 26831064, 29656893]; BORA (BioGRID) [PMID 22990118, 24067368]; BPTF (BioGRID) [PMID 26831064]; BRAP (IntAct/BioGRID/HPRD) [PMID 8955125, 9497340]; BRAT1 (IntAct/BioGRID) [PMID 16452482, 24073851]; BRCA2 (BIND/IntAct/DIP/BioGRID/HPRD) [PMID 9774970, 11477095, 14499622, 14636569, 17664283, 19176389 and 9 more]; BRCC3 (IntAct/DIP/BioGRID/HPRD) [PMID 14636569, 17664283, 19202061, 19305427, 22990118, 25184681 and 3 more]; BRD1 (BioGRID) [PMID 31753913]; BRD7 (BioGRID) [PMID 20215511]; BRD9 (BioGRID) [PMID 34591612]; BRIP1 (BIND/IntAct/DIP/BioGRID/HPRD) [PMID 11301010, 11877378, 14576432, 14576433, 14578343, 15125843 and 32 more]; BRSK1 (BioGRID) [PMID 25184681]; BUB3 (BioGRID) [PMID 26831064, 34591612]; C2CD6 (BioGRID) [PMID 25184681]; CABIN1 (IntAct/BioGRID) [PMID 29656893]; CABYR (BioGRID) [PMID 22990118]; CAD (BioGRID) [PMID 26831064].
BRCA1 interacts with CAMK2D (BioGRID) [PMID 26831064]; CAND1 (BioGRID) [PMID 26831064, 34591612]; CAP1 (BioGRID) [PMID 26831064]; CAPRIN1 (BioGRID) [PMID 26831064]; CAPZA1 (BioGRID) [PMID 26831064]; CAPZB (BioGRID) [PMID 22990118]; CARM1 (BioGRID) [PMID 26831064]; CARS1 (BioGRID) [PMID 34591612]; CASP1 (BioGRID) [PMID 26121674]; CASP3 (HPRD) [PMID 12149654]; CASP9 (BioGRID) [PMID 16322207]; CAVIN3 (BioGRID) [PMID 34142659]; CBR1 (BioGRID) [PMID 34591612]; CBX1 (BioGRID) [PMID 25634209]; CBX3 (BioGRID) [PMID 23074186, 25184681, 25634209, 34079125]; CBX5 (BioGRID) [PMID 25634209]; CCAR2 (BioGRID) [PMID 20160719, 26831064]; CCDC120 (BioGRID) [PMID 25184681]; CCNA1 (BIND/HPRD) [PMID 9244350, 10373534]; CCNA2 (BioGRID/HPRD) [PMID 9244350, 10373534, 25091198]; CCNB1 (BIND/BioGRID/HPRD) [PMID 9244350, 23246971]; CCND1 (BIND/IntAct/BioGRID) [PMID 9244350, 17334399]; CCNE1 (IntAct/BioGRID) [PMID 17525332]; CCNH (BioGRID) [PMID 15282296]; CCNL2 (BioGRID) [PMID 32290274].
BRCA1 interacts with CCT2 (BioGRID) [PMID 26831064]; CCT3 (BioGRID) [PMID 26831064]; CCT4 (BioGRID) [PMID 26831064]; CCT5 (BioGRID) [PMID 26831064]; CCT6A (BioGRID) [PMID 26831064]; CCT7 (BioGRID) [PMID 26831064]; CCT8 (BioGRID) [PMID 26831064]; CDC16 (BioGRID) [PMID 25184681]; CDC25C (BioGRID) [PMID 23246971]; CDC27 (BioGRID) [PMID 34591612]; CDC37 (BioGRID) [PMID 26831064]; CDC5L (BioGRID) [PMID 26831064]; CDC73 (BioGRID) [PMID 34591612]; CDCA2 (BioGRID) [PMID 25184681, 34103686]; CDK1 (BIND/BioGRID/HPRD) [PMID 9244350, 31270457]; CDK16 (BioGRID) [PMID 9738006, 22990118, 25184681, 26186194, 33961781]; CDK2 (BIND/BioGRID/HPRD) [PMID 8764100, 9244350, 10373534, 31270457]; CDK4 (BIND/BioGRID/HPRD) [PMID 9244350, 12509456, 17334399]; CDK7 (BioGRID/HPRD) [PMID 15282296]; CDK8 (BioGRID) [PMID 9159119]; CDK9 (BioGRID) [PMID 22990118, 28278048]; CDKN2A (BioGRID) [PMID 18703154]; CDKN2AIP (BioGRID) [PMID 22990118]; CDKN2D (BioGRID) [PMID 17334399]; CDKN3 (BioGRID) [PMID 33961781].
BRCA1 interacts with CEBPB (BioGRID) [PMID 25184681]; CENPB (BioGRID) [PMID 25184681]; CENPF (BioGRID) [PMID 26831064, 29656893]; CENPI (IntAct/BioGRID) [PMID 29656893]; CENPU (IntAct/BioGRID) [PMID 29656893]; CEP170 (BioGRID) [PMID 34591612]; CEP350 (BioGRID) [PMID 22990118]; CEP43 (BioGRID) [PMID 22990118]; CEP57L1 (BioGRID) [PMID 25184681]; CEP72 (BioGRID) [PMID 26831064]; CETN1 (BioGRID) [PMID 22833046]; CFAP47 (BioGRID) [PMID 26831064]; CGAS (BioGRID) [PMID 27764250]; CHD9 (BioGRID) [PMID 26831064]; CHEK1 (IntAct/BioGRID) [PMID 11836499, 17380128, 28430840]; CHEK2 (BIND/IntAct/BioGRID/HPRD) [PMID 10724175, 12049740, 12438214, 17380128, 17525332, 18804494 and 2 more]; CHMP5 (IntAct/BioGRID) [PMID 29656893]; CIP2A (IntAct/BioGRID) [PMID 29656893, 34591612]; CIT (BioGRID) [PMID 31586073]; CKAP5 (BioGRID) [PMID 26831064]; CLIC1 (BioGRID) [PMID 26831064]; CLIP1 (BioGRID) [PMID 26831064]; CLK2 (BioGRID) [PMID 25184681]; CLPX (BioGRID/HPRD) [PMID 12612062, 34591612]; CLSPN (BioGRID/HPRD) [PMID 15096610, 22863316].
BRCA1 interacts with CLTC (BioGRID) [PMID 26831064]; CMAS (BioGRID) [PMID 25184681]; CNN2 (BioGRID) [PMID 26831064]; CNOT1 (BioGRID) [PMID 26831064]; CNRIP1 (BioGRID) [PMID 22990118]; CNTLN (BioGRID) [PMID 22990118]; CNTN4 (BioGRID) [PMID 22990118]; COL1A1 (BioGRID) [PMID 22990118]; COMMD1 (BioGRID) [PMID 22990118]; COPA (BioGRID) [PMID 26831064]; COPB1 (BioGRID) [PMID 26831064]; COPB2 (BioGRID) [PMID 26831064]; COPE (BioGRID) [PMID 22990118]; COPG1 (BioGRID) [PMID 26831064]; CORO2B (HPRD) [PMID 19176389]; COTL1 (BioGRID) [PMID 34591612]; CPOX (BioGRID) [PMID 26831064]; CPSF6 (IntAct/BioGRID) [PMID 29656893]; CRBN (BioGRID) [PMID 26831064]; CREB1 (IntAct) [PMID 9926942]; CREB5 (BioGRID) [PMID 25184681]; CREBBP (BIND/BioGRID) [PMID 9443979, 9926942, 10655477, 11782371, 12700228, 16417649 and 1 more]; CRY2 (BioGRID) [PMID 25184681]; CRYZL1 (BioGRID) [PMID 22990118]; CSDE1 (BioGRID) [PMID 26831064].
BRCA1 interacts with CSE1L (BioGRID) [PMID 26831064]; CSNK1D (BioGRID) [PMID 25184681]; CSNK2A1 (BioGRID/HPRD) [PMID 10403822]; CSNK2B (BIND/BioGRID/HPRD) [PMID 10403822]; CSTF1 (BioGRID/HPRD) [PMID 10477523, 11257228, 11278247, 29180510, 34591612]; CSTF2 (IntAct/BioGRID/HPRD) [PMID 10477523, 11257228]; CT45A3 (IntAct) [PMID 29656893]; CTBP1 (DIP/BioGRID/HPRD) [PMID 10196224, 11751867, 21102443, 31636387]; CTBP2 (IntAct) [PMID 29656893]; CTC1 (IntAct/BioGRID) [PMID 29656893]; CTCFL (BioGRID) [PMID 14578343]; CTNNA1 (BioGRID) [PMID 26831064]; CTNNB1 (BioGRID) [PMID 20215423, 26831064, 34591612]; CTPS1 (BioGRID) [PMID 26831064]; CTSS (BioGRID) [PMID 30006610]; CUBN (BioGRID) [PMID 22990118]; CUL2 (BioGRID) [PMID 26831064]; CUL4B (IntAct/BioGRID) [PMID 34591612]; CWF19L2 (BioGRID) [PMID 25184681]; DAG1 (BioGRID) [PMID 34591612]; DALRD3 (BioGRID) [PMID 22990118]; DARS1 (BioGRID) [PMID 26831064]; DAZAP1 (BioGRID) [PMID 18391021]; DBF4 (BioGRID) [PMID 22990118]; DBF4B (BioGRID) [PMID 32290274].
BRCA1 interacts with DCAF7 (BioGRID) [PMID 26831064]; DCLRE1A (IntAct/BioGRID) [PMID 29656893]; DCLRE1B (IntAct/BioGRID) [PMID 29656893]; DCLRE1C (BioGRID/HPRD) [PMID 15456891]; DCN (BioGRID) [PMID 22990118]; DCTD (BioGRID) [PMID 34591612]; DCTN1 (BioGRID) [PMID 26831064]; DCTN4 (BioGRID) [PMID 34591612]; DDB1 (BioGRID) [PMID 25184681, 26831064]; DDX1 (BioGRID) [PMID 26831064]; DDX17 (BioGRID) [PMID 26831064]; DDX21 (BioGRID) [PMID 26831064]; DDX23 (BioGRID) [PMID 25184681]; DDX24 (BioGRID) [PMID 22990118]; DDX39A (BioGRID) [PMID 25184681]; DDX39B (BioGRID) [PMID 32989256]; DDX42 (IntAct/BioGRID) [PMID 29656893]; DDX5 (BioGRID) [PMID 26831064]; DDX54 (BioGRID) [PMID 25184681]; DDX6 (BioGRID) [PMID 26831064]; DES (BioGRID) [PMID 25184681]; DHPS (BioGRID) [PMID 25184681, 34591612]; DHRS7B (BioGRID) [PMID 34591612]; DHX15 (BioGRID) [PMID 26831064]; DHX38 (IntAct/BioGRID) [PMID 29656893].
BRCA1 interacts with DHX40 (BioGRID) [PMID 34079125]; DHX9 (BioGRID/HPRD) [PMID 9662397, 12592385, 26831064]; DIABLO (BioGRID) [PMID 34591612]; DIAPH1 (BioGRID) [PMID 26831064]; DIMT1 (BioGRID) [PMID 26831064]; DNAJA1 (BioGRID) [PMID 22990118, 25184681, 26831064]; DNAJA2 (BioGRID) [PMID 26831064]; DNAJA3 (BioGRID) [PMID 14578343]; DNAJA4 (BioGRID) [PMID 26831064]; DNAJB1 (BioGRID) [PMID 22990118]; DNAJB11 (BioGRID) [PMID 34591612]; DNAJB12 (BioGRID) [PMID 34591612]; DNAJC10 (BioGRID) [PMID 26831064]; DNHD1 (BioGRID) [PMID 22990118]; DNMT1 (BioGRID) [PMID 25184681]; DOCK4 (BioGRID) [PMID 34591612]; DPY30 (BioGRID) [PMID 26831064]; DRG1 (BioGRID) [PMID 22990118]; DSP (BioGRID) [PMID 26831064]; DST (IntAct/BioGRID) [PMID 34591612]; DTNA (BioGRID) [PMID 20111909]; DYNC1H1 (BioGRID) [PMID 22990118]; DYNC1I2 (BioGRID) [PMID 26831064]; DYNLT2B (BioGRID) [PMID 22990118]; DYRK1A (BioGRID) [PMID 26831064].
BRCA1 interacts with DZIP3 (BioGRID) [PMID 32290274]; E2F1 (BIND/DIP/BioGRID) [PMID 9244350, 12697828, 21880590]; E2F4 (BIND/BioGRID) [PMID 9244350, 21102443]; EBNA1BP2 (BioGRID) [PMID 25184681, 26831064]; ECPAS (BioGRID) [PMID 26831064]; EED (BioGRID) [PMID 23624935]; EEF1B2 (BioGRID) [PMID 26831064]; EEF1D (BioGRID) [PMID 26831064]; EEF1G (BioGRID) [PMID 26831064]; EEF2 (BioGRID) [PMID 26831064]; EFTUD2 (BioGRID) [PMID 26831064]; EGFR (BioGRID) [PMID 34591612]; EGLN3 (IntAct/BioGRID) [PMID 26972000]; EGR1 (BioGRID) [PMID 29656893]; EGR3 (IntAct) [PMID 29656893]; EHD1 (BioGRID) [PMID 34591612]; EIF2S1 (BioGRID) [PMID 26831064]; EIF3A (BioGRID) [PMID 26831064]; EIF3B (BioGRID) [PMID 22990118, 26831064]; EIF3E (BioGRID) [PMID 26831064]; EIF3G (BioGRID) [PMID 26831064]; EIF3H (BioGRID) [PMID 26831064]; EIF3I (BioGRID) [PMID 26831064]; EIF3L (BioGRID) [PMID 26831064]; EIF3M (BioGRID) [PMID 26831064].
BRCA1 interacts with EIF4A2 (BioGRID) [PMID 22990118]; EIF4G1 (BioGRID) [PMID 23805307, 26831064]; EIF5B (BioGRID) [PMID 22990118, 26831064]; EIF6 (BioGRID) [PMID 34591612]; ELK1 (HPRD) [PMID 11313879]; ELK4 (BioGRID) [PMID 11313879]; ELOA (BioGRID) [PMID 25184681]; EME1 (IntAct/BioGRID) [PMID 29656893]; EMSY (IntAct/BioGRID) [PMID 29656893]; ENO1 (BioGRID) [PMID 22990118, 26831064]; EP300 (BIND/BioGRID/HPRD) [PMID 10655477, 11782371, 19887647, 21102443, 21212407, 22787115]; EPM2AIP1 (IntAct/BioGRID) [PMID 29656893]; EPRS1 (BioGRID) [PMID 26831064]; ERAP1 (IntAct/BioGRID) [PMID 34591612]; ERC1 (BioGRID) [PMID 26831064]; ERCC1 (IntAct/BioGRID) [PMID 29656893]; ERCC2 (BioGRID) [PMID 34591612]; ERCC4 (IntAct/BioGRID) [PMID 29656893]; ERCC5 (BioGRID) [PMID 26833090]; ERCC6 (BioGRID) [PMID 21756275, 31501894]; ERLIN1 (BioGRID) [PMID 34591612]; ERO1B (BioGRID) [PMID 22990118]; ESR1 (BIND/IntAct/BioGRID/HPRD) [PMID 10334989, 11244506, 11493692, 11782371, 12400015, 15674350 and 11 more]; ESR2 (IntAct/BioGRID) [PMID 21951318]; ETAA1 (IntAct/BioGRID) [PMID 27723720, 29656893].
BRCA1 interacts with ETFB (BioGRID) [PMID 34591612]; ETS1 (BioGRID) [PMID 11313879]; ETV5 (BioGRID) [PMID 21282464]; ETV6 (IntAct/BioGRID) [PMID 29656893]; EWSR1 (IntAct/BioGRID) [PMID 26831064, 29656893]; EXD2 (IntAct/DIP/BioGRID) [PMID 26807646]; EXO1 (BioGRID) [PMID 24705021]; EXOSC10 (BioGRID) [PMID 26831064]; EXOSC8 (BioGRID) [PMID 26831064]; EZH2 (IntAct/BioGRID) [PMID 23624935, 25531315]; EZR (BioGRID) [PMID 21282464, 26831064]; FAAP100 (IntAct/BioGRID) [PMID 29656893]; FAAP24 (IntAct/BioGRID) [PMID 29656893]; FAM111A (IntAct/BioGRID) [PMID 29656893]; FAM120A (BioGRID) [PMID 26831064]; FAM133A (BioGRID) [PMID 34591612]; FAM161A (BioGRID) [PMID 25184681]; FAM184A (BioGRID) [PMID 25184681]; FAM83A (BioGRID) [PMID 25184681]; FAM83H (IntAct/BioGRID) [PMID 29656893]; FAM98A (BioGRID) [PMID 26831064]; FANCA (BIND/IntAct/BioGRID/HPRD) [PMID 12354784, 21240188, 29656893]; FANCB (IntAct/BioGRID) [PMID 29656893]; FANCC (IntAct/BioGRID) [PMID 29656893]; FANCD2 (BIND/IntAct/BioGRID/HPRD) [PMID 11239454, 12239151, 12887909, 14499622, 25652403, 29656893 and 1 more].
BRCA1 interacts with FANCE (IntAct/BioGRID) [PMID 29656893]; FANCF (IntAct/BioGRID) [PMID 29656893]; FANCG (IntAct/BioGRID) [PMID 29656893]; FANCI (IntAct/BioGRID) [PMID 29656893]; FANCL (IntAct/BioGRID) [PMID 29656893]; FANCM (IntAct/BioGRID) [PMID 29656893]; FARSB (BioGRID) [PMID 34591612]; FASN (BioGRID) [PMID 26831064]; FAU (BioGRID) [PMID 26831064]; FBL (BioGRID) [PMID 26831064]; FBXO38 (BioGRID) [PMID 30804394]; FBXO44 (BioGRID) [PMID 23086937]; FBXO5 (BioGRID) [PMID 23086937]; FHL2 (IntAct/BioGRID/HPRD) [PMID 14550570, 14986435, 21988832, 25184681]; FKBP4 (BioGRID) [PMID 26831064]; FLI1 (BioGRID) [PMID 11313879]; FLII (BioGRID) [PMID 22990118, 26831064]; FLNA (BioGRID) [PMID 20305393, 22990118, 26831064]; FLNB (BioGRID) [PMID 26831064]; FLNC (BioGRID) [PMID 26831064]; FLYWCH1 (BioGRID) [PMID 25184681]; FN3KRP (BioGRID) [PMID 26831064]; FNBP4 (BioGRID) [PMID 32290274]; FOSL2 (IntAct/BioGRID) [PMID 25184681, 29656893]; FOXO3 (BioGRID) [PMID 18344987].
BRCA1 interacts with FUBP1 (IntAct/BioGRID) [PMID 29656893]; FUS (IntAct/BioGRID) [PMID 26831064, 29656893]; FXR2 (BioGRID) [PMID 25184681]; GANAB (BioGRID) [PMID 26831064]; GAPDH (BioGRID) [PMID 26831064]; GAPVD1 (BioGRID) [PMID 34591612]; GAR1 (BioGRID) [PMID 25184681]; GARS1 (BioGRID) [PMID 26831064]; GART (BioGRID) [PMID 26831064]; GATA3 (BioGRID) [PMID 22120723]; GATAD2B (BioGRID) [PMID 25184681]; GBF1 (BioGRID) [PMID 34591612]; GCC1 (BioGRID) [PMID 25184681]; GCN1 (BioGRID) [PMID 26831064]; GEMIN5 (BioGRID) [PMID 26831064]; GFI1B (IntAct/BioGRID/HPRD) [PMID 16713569]; GGN (BioGRID) [PMID 22990118]; GIPC1 (BioGRID) [PMID 26831064]; GMPS (BioGRID) [PMID 26831064]; GNL3L (BioGRID) [PMID 25184681]; GOLGA5 (BioGRID) [PMID 26831064]; GOLGA8A (BioGRID) [PMID 32290274]; GOLGA8B (BioGRID) [PMID 32290274]; GOLGA8DP (BioGRID) [PMID 25184681]; GOLIM4 (BioGRID) [PMID 34591612].
BRCA1 interacts with GPI (BioGRID) [PMID 26831064]; GPN1 (BioGRID) [PMID 22990118]; GPN3 (BioGRID) [PMID 22990118]; GPR161 (BioGRID) [PMID 26831064]; GPR3 (BioGRID) [PMID 33212987]; GRN (BioGRID) [PMID 26831064]; GRPEL1 (BioGRID) [PMID 26831064]; GSTM3 (BioGRID) [PMID 34591612]; GTF2E1 (BioGRID) [PMID 9159119]; GTF2F1 (BioGRID) [PMID 9159119]; GTF2H4 (BioGRID) [PMID 9159119]; GTF2I (IntAct/BioGRID) [PMID 21407215]; GTF2IRD1 (BioGRID) [PMID 25184681]; GTF3C4 (BioGRID) [PMID 22990118]; GTF3C6 (BioGRID) [PMID 26831064]; GUSBP1 (BioGRID) [PMID 22990118]; H2AC20 (BioGRID) [PMID 11927591, 19916563, 29180510, 37633270]; H2AC4 (BioGRID) [PMID 25131202, 25355358, 29367421, 32092106, 33589814, 34321665]; H2AC8 (BioGRID) [PMID 25131202, 25355358, 29367421, 32092106, 33589814, 34321665]; H2AX (IntAct/BioGRID) [PMID 10959836, 11927591, 12419185, 12485996, 18001824, 18001825 and 10 more]; H2BC10 (IntAct/BioGRID) [PMID 25281560, 34079125]; H2BC21 (BioGRID) [PMID 27764250, 29180510, 35271311]; H2BC3 (BioGRID) [PMID 33589814]; H2BC4 (IntAct/BioGRID) [PMID 25281560, 34079125]; H2BC6 (IntAct/BioGRID) [PMID 25281560, 34079125].
BRCA1 interacts with H2BC7 (IntAct/BioGRID) [PMID 25281560, 34079125]; H2BC8 (IntAct/BioGRID) [PMID 25281560, 34079125]; H3-3A (BioGRID) [PMID 36089195]; H3-3B (BioGRID) [PMID 36089195]; H3C1 (BioGRID) [PMID 36089195]; H3C10 (BioGRID) [PMID 36089195]; H3C11 (BioGRID) [PMID 36089195]; H3C12 (BioGRID) [PMID 36089195]; H3C13 (BioGRID) [PMID 12419249]; H3C14 (BioGRID) [PMID 12419249]; H3C15 (BioGRID) [PMID 12419249]; H3C2 (BioGRID) [PMID 36089195]; H3C3 (BioGRID) [PMID 36089195]; H3C4 (BioGRID) [PMID 36089195]; H3C6 (BioGRID) [PMID 36089195]; H3C7 (BioGRID) [PMID 36089195]; H3C8 (BioGRID) [PMID 36089195]; H4C1 (IntAct/BioGRID) [PMID 16628214, 30804502]; H4C11 (IntAct/BioGRID) [PMID 16628214, 30804502]; H4C12 (IntAct/BioGRID) [PMID 16628214, 30804502]; H4C13 (IntAct/BioGRID) [PMID 16628214, 30804502]; H4C14 (IntAct/BioGRID) [PMID 16628214, 30804502]; H4C15 (IntAct/BioGRID) [PMID 16628214, 30804502]; H4C16 (IntAct/BioGRID) [PMID 16628214, 30804502]; H4C2 (IntAct/BioGRID) [PMID 16628214, 30804502].
BRCA1 interacts with H4C3 (IntAct/BioGRID) [PMID 16628214, 30804502]; H4C4 (IntAct/BioGRID) [PMID 16628214, 30804502]; H4C5 (IntAct/BioGRID) [PMID 16628214, 30804502]; H4C6 (IntAct/BioGRID) [PMID 16628214, 30804502]; H4C8 (IntAct/BioGRID) [PMID 16628214, 30804502]; H4C9 (IntAct/BioGRID) [PMID 16628214, 30804502]; HCFC1 (BioGRID) [PMID 26831064]; HDAC1 (BIND/BioGRID/HPRD) [PMID 10220405, 21102443]; HDAC2 (BIND/BioGRID/HPRD) [PMID 10220405, 21946536]; HDLBP (IntAct/BioGRID) [PMID 33941620, 34591612]; HECTD3 (BioGRID) [PMID 22990118]; HERC1 (BioGRID) [PMID 25184681]; HERC2 (BioGRID) [PMID 20631078, 25480944, 30279242]; HGF (BioGRID) [PMID 25184681]; HIBADH (BioGRID) [PMID 22990118]; HIF1A (BioGRID) [PMID 16543242]; HIVEP1 (BioGRID) [PMID 21988832]; HK2 (BioGRID) [PMID 34591612]; HLTF (BioGRID) [PMID 23901102]; HMBOX1 (IntAct/BioGRID) [PMID 29656893]; HMGN5 (BioGRID) [PMID 35271311]; HMMR (IntAct/DIP/BioGRID) [PMID 22110403, 25184681, 26831064]; HNF4A (BIND) [PMID 14988562]; HNRNPA0 (BioGRID) [PMID 26831064]; HNRNPA1 (IntAct/BioGRID) [PMID 18391021, 29656893].
BRCA1 interacts with HNRNPA2B1 (IntAct/BioGRID) [PMID 18391021, 26831064, 29656893]; HNRNPA3 (BioGRID) [PMID 26831064]; HNRNPAB (IntAct/BioGRID) [PMID 26831064, 29656893]; HNRNPC (BioGRID) [PMID 23585894]; HNRNPD (BioGRID) [PMID 15231747, 22431556, 26831064]; HNRNPDL (BioGRID) [PMID 26831064]; HNRNPF (BioGRID) [PMID 26831064]; HNRNPH1 (BioGRID) [PMID 26831064]; HNRNPH2 (BioGRID) [PMID 26831064]; HNRNPH3 (BioGRID) [PMID 26831064]; HNRNPK (BioGRID) [PMID 26831064]; HNRNPL (BioGRID) [PMID 26831064]; HNRNPM (BioGRID) [PMID 26831064]; HNRNPR (BioGRID) [PMID 26831064]; HNRNPU (BioGRID) [PMID 26831064]; HNRNPUL1 (BioGRID) [PMID 26831064]; HNRNPUL2 (BioGRID) [PMID 26831064]; HORMAD1 (BioGRID) [PMID 25184681]; HP1BP3 (BioGRID) [PMID 26831064]; HPRT1 (BioGRID) [PMID 34591612]; HSP90AA1 (BioGRID) [PMID 24085845, 26831064]; HSP90AB1 (BioGRID) [PMID 26831064]; HSP90AB2P (BioGRID) [PMID 26831064]; HSP90B1 (BioGRID) [PMID 26831064]; HSPA14 (BioGRID) [PMID 22990118].
BRCA1 interacts with HSPA1L (BioGRID) [PMID 26831064]; HSPA4 (BioGRID) [PMID 26831064]; HSPA4L (BioGRID) [PMID 26831064]; HSPA5 (BioGRID) [PMID 26831064]; HSPA8 (BioGRID) [PMID 9738006, 26831064]; HSPA9 (BioGRID) [PMID 26831064]; HSPB1 (BioGRID) [PMID 26831064]; HSPD1 (IntAct/BioGRID) [PMID 21988832]; HSPH1 (BioGRID) [PMID 26831064]; HTT (IntAct) [PMID 32814053]; HUS1 (IntAct/BioGRID) [PMID 29656893]; HUWE1 (BioGRID) [PMID 24342616]; HYOU1 (BioGRID) [PMID 26831064]; IARS1 (BioGRID) [PMID 26831064, 36347866]; IFI16 (IntAct/BioGRID/HPRD) [PMID 14654789, 26121674, 27764250]; IFI30 (IntAct/BioGRID) [PMID 26186194, 28514442, 33961781]; IFNLR1 (BioGRID) [PMID 36379255]; IGF2BP3 (BioGRID) [PMID 26831064]; ILF2 (BioGRID) [PMID 26831064]; ILF3 (BioGRID) [PMID 26831064]; ILK (BioGRID) [PMID 34591612]; IMPDH2 (BioGRID) [PMID 26831064]; INPP1 (BioGRID) [PMID 22990118]; IPO5 (BioGRID) [PMID 26831064, 34591612]; IPO7 (BioGRID) [PMID 26831064].
BRCA1 interacts with IQGAP1 (BioGRID) [PMID 26831064]; ITIH5 (BioGRID) [PMID 22990118]; ITPR1 (BioGRID) [PMID 25645916]; ITPRID2 (BioGRID) [PMID 22990118, 26831064]; JAK1 (IntAct/BioGRID/HPRD) [PMID 11163768]; JAK2 (IntAct/BioGRID/HPRD) [PMID 11163768]; JUN (BIND/IntAct/DIP/BioGRID/HPRD) [PMID 12080089, 25609649]; JUNB (BIND/IntAct/DIP/BioGRID/HPRD) [PMID 12080089, 18259752, 25184681, 28514442, 33961781]; JUND (BIND/DIP/BioGRID/HPRD) [PMID 12080089]; JUP (BioGRID) [PMID 21988832]; KARS1 (BioGRID) [PMID 26831064]; KAT2A (HPRD) [PMID 16260778]; KAT5 (BioGRID) [PMID 25184681]; KDM1A (BioGRID) [PMID 22990118, 26831064]; KEAP1 (BioGRID) [PMID 22331464]; KHDRBS1 (BioGRID) [PMID 26831064]; KHSRP (IntAct/BioGRID) [PMID 26831064, 29656893, 34591612]; KIF11 (BioGRID) [PMID 26831064]; KIF18A (IntAct/BioGRID) [PMID 29656893]; KIF1B (BioGRID) [PMID 14578343]; KIF20A (BioGRID) [PMID 25184681, 26831064]; KIF20B (IntAct/BioGRID) [PMID 26831064, 29656893]; KIF22 (BioGRID) [PMID 25184681]; KIF23 (IntAct/BioGRID) [PMID 26831064, 29656893]; KIF2A (IntAct/BioGRID) [PMID 29656893].
BRCA1 interacts with KIF2C (IntAct/BioGRID) [PMID 29656893]; KIF4A (IntAct) [PMID 29656893]; KIF5B (BioGRID) [PMID 26831064]; KIFC1 (IntAct/BioGRID) [PMID 26831064, 29656893]; KLHL22 (BioGRID) [PMID 26831064]; KNL1 (IntAct/BioGRID) [PMID 29656893]; KPNA1 (IntAct) [PMID 8955125]; KPNA2 (IntAct/BioGRID) [PMID 8955125, 9497340, 25184681, 26831064]; KPNA3 (BioGRID) [PMID 26831064, 34591612]; KPNA6 (HPRD) [PMID 8955125]; KPNB1 (BioGRID) [PMID 26831064]; KRT18 (BioGRID) [PMID 26831064]; LARP1 (BioGRID) [PMID 26831064]; LARP7 (BioGRID) [PMID 32726637]; LARS1 (BioGRID) [PMID 26831064]; LCK (BioGRID) [PMID 25184681]; LCMT1 (BioGRID) [PMID 22990118]; LDB1 (HPRD) [PMID 11751867]; LDB2 (DIP) [PMID 11751867]; LDHA (BioGRID) [PMID 26831064]; LDHB (BioGRID) [PMID 26831064]; LDHC (BioGRID) [PMID 22990118]; LGALS3 (BioGRID) [PMID 24755837]; LGALS3BP (BioGRID) [PMID 26831064]; LMNA (IntAct/BioGRID) [PMID 22193777, 26831064].
BRCA1 interacts with LMNB1 (BioGRID) [PMID 26831064]; LMNTD1 (BioGRID) [PMID 25184681]; LMO4 (BIND/DIP/BioGRID/HPRD) [PMID 11751867, 12925972]; LONRF1 (IntAct/BioGRID) [PMID 22493164]; LOXL2 (BioGRID) [PMID 34591612]; LRRC59 (BioGRID) [PMID 26831064]; LRRFIP1 (BioGRID) [PMID 26831064]; LRRK1 (BioGRID) [PMID 26831064]; LUZP1 (IntAct/BioGRID) [PMID 29656893]; MACROH2A1 (BioGRID/HPRD) [PMID 12419249, 28564596]; MAGEB2 (BioGRID) [PMID 26831064]; MAN2C1 (BioGRID) [PMID 22990118]; MAP3K1 (BioGRID) [PMID 22990118]; MAP3K14 (BioGRID) [PMID 25184681]; MAP3K21 (BioGRID) [PMID 26831064]; MAP3K3 (BIND/BioGRID/HPRD) [PMID 15205325]; MAP4 (BioGRID) [PMID 26831064]; MAP4K4 (BioGRID) [PMID 14578343]; MAPK1 (BioGRID) [PMID 18593910]; MAPK3 (BioGRID) [PMID 18593910]; MAPKAP1 (BioGRID) [PMID 22990118, 31771139]; MAPT (BioGRID) [PMID 31750914]; MARCKSL1 (BioGRID) [PMID 25184681]; MARS1 (BioGRID) [PMID 26831064]; MATK (BioGRID) [PMID 23901102].
BRCA1 interacts with MATR3 (BioGRID) [PMID 26831064]; MAU2 (IntAct/BioGRID) [PMID 29656893]; MCM10 (IntAct/BioGRID) [PMID 29656893]; MCM2 (BioGRID) [PMID 26831064]; MCM3 (BioGRID) [PMID 26831064]; MCM4 (BioGRID) [PMID 26831064]; MCM5 (BioGRID) [PMID 26831064]; MCM6 (BioGRID) [PMID 26831064]; MCPH1 (IntAct/BioGRID) [PMID 29656893]; MCRS1 (BioGRID) [PMID 25184681]; MDC1 (IntAct/BioGRID/HPRD) [PMID 12607005, 12611903, 15569676, 17525332, 19766185, 21622030 and 1 more]; MDH1 (BioGRID) [PMID 26831064]; MDH2 (BioGRID) [PMID 26831064]; MDN1 (BioGRID) [PMID 34591612]; MED1 (BIND/HPRD) [PMID 15208681]; MED12 (IntAct/BioGRID) [PMID 29656893]; MED17 (BioGRID/HPRD) [PMID 11504724, 12154023]; MED21 (BioGRID/HPRD) [PMID 9159119]; MICAL2 (BioGRID) [PMID 34591612]; MID2 (BioGRID) [PMID 25184681]; MKI67 (BioGRID) [PMID 25184681, 26831064]; MKRN2 (BioGRID) [PMID 26831064]; MLH1 (IntAct/BioGRID/HPRD) [PMID 10783165, 11877377, 16786532, 17148452, 21240188, 25184681 and 2 more]; MMS22L (IntAct/BioGRID) [PMID 29656893]; MNAT1 (IntAct/BioGRID/HPRD) [PMID 15282296, 22493164].
BRCA1 interacts with MORC3 (IntAct/BioGRID) [PMID 29656893]; MORF4L1 (IntAct/BioGRID) [PMID 20332121, 22193777]; MORF4L2 (BioGRID) [PMID 25184681]; MOV10 (BioGRID) [PMID 26831064]; MRE11 (IntAct/DIP/BioGRID/HPRD) [PMID 10426999, 10783165, 11353843, 11504724, 11877377, 16391231 and 7 more]; MRM2 (BioGRID) [PMID 22990118]; MRPL36 (BioGRID) [PMID 16462773]; MRPL39 (BioGRID) [PMID 34591612]; MSH2 (BIND/BioGRID/HPRD) [PMID 10783165, 11498787, 11877377, 15886699, 16260778]; MSH3 (BioGRID) [PMID 11498787, 14578343]; MSH6 (BIND/BioGRID/HPRD) [PMID 10783165, 11498787, 11877377, 16260778, 25184681]; MSN (BioGRID) [PMID 21282464]; MT-ND1 (BioGRID) [PMID 22990118]; MTA2 (BioGRID) [PMID 19703393, 25184681]; MTHFD1 (BioGRID) [PMID 26831064]; MTOR (BioGRID) [PMID 22990118]; MUS81 (IntAct/BioGRID) [PMID 29656893]; MVP (BioGRID) [PMID 26831064]; MYBBP1A (BioGRID) [PMID 26831064]; MYC (BIND/DIP/BioGRID/HPRD) [PMID 9788437, 11916966, 12646176, 14612409, 20215511, 30415952]; MYCN (BioGRID) [PMID 30894746]; MYH10 (BioGRID) [PMID 26831064]; MYH14 (BioGRID) [PMID 26831064]; MYH9 (BioGRID) [PMID 26831064]; MYL12A (BioGRID) [PMID 22990118].
BRCA1 interacts with MYOZ1 (BioGRID) [PMID 25184681]; MYZAP (BioGRID) [PMID 22990118]; NAA15 (BioGRID) [PMID 26831064]; NABP2 (BioGRID) [PMID 25184681]; NACA (BioGRID) [PMID 26831064]; NAP1L1 (BioGRID) [PMID 26831064]; NAT10 (BioGRID) [PMID 25184681, 26831064]; NBN (IntAct/BioGRID/HPRD) [PMID 10426999, 10783165, 11504724, 11877377, 12124328, 18171670 and 6 more]; NCAPD3 (IntAct/BioGRID) [PMID 29656893]; NCAPG2 (IntAct/BioGRID) [PMID 29656893]; NCK1 (IntAct) [PMID 17474147]; NCL (BioGRID) [PMID 26831064]; NCOA1 (BioGRID) [PMID 16860316]; NCOA2 (BioGRID) [PMID 11085509, 14578343, 16860316]; NCOA3 (BioGRID) [PMID 14578343, 16860316]; NDC1 (BioGRID) [PMID 26831064]; NDUFS2 (BioGRID) [PMID 34591612]; NELFB (IntAct/BioGRID) [PMID 11739404]; NFE2L2 (BioGRID) [PMID 23857982]; NFIC (IntAct/BioGRID) [PMID 29656893]; NFKB1 (HPRD) [PMID 12700228]; NFYA (BIND/BioGRID/HPRD) [PMID 11777930]; NINL (BioGRID) [PMID 19509300]; NIPBL (BioGRID) [PMID 25184681]; NKAPL (BioGRID) [PMID 22990118].
BRCA1 interacts with NKRF (BioGRID) [PMID 26831064]; NME1 (BioGRID) [PMID 26831064]; NMI (BIND/BioGRID/HPRD) [PMID 11916966]; NOL11 (BioGRID) [PMID 25184681, 26831064]; NOLC1 (BioGRID) [PMID 26831064]; NOP2 (BioGRID) [PMID 25184681, 26831064]; NOP56 (BioGRID) [PMID 26831064]; NPC2 (BioGRID) [PMID 22990118]; NPEPPS (BioGRID) [PMID 26831064]; NPM1 (BioGRID/HPRD) [PMID 15184379, 26831064]; NR2F2 (IntAct) [PMID 29656893]; NRIP1 (BioGRID) [PMID 25184681]; NSD2 (BioGRID) [PMID 32826945]; NSF (BioGRID) [PMID 26831064]; NSMCE1 (IntAct/BioGRID) [PMID 29656893]; NSMCE2 (IntAct/BioGRID) [PMID 29656893]; NSMCE3 (IntAct/BioGRID) [PMID 29656893]; NSMCE4A (IntAct) [PMID 29656893]; NUCB2 (BioGRID) [PMID 34591612]; NUDC (BioGRID) [PMID 26831064]; NUFIP1 (BIND/BioGRID/HPRD) [PMID 15107825]; NUFIP2 (BioGRID) [PMID 26831064]; NUMA1 (BioGRID) [PMID 25184681, 26831064]; NUP107 (BioGRID) [PMID 26831064]; NUP133 (BioGRID) [PMID 26831064].